Structure: right dorsal aorta
Species: Mus musculus
Database: Alliance of Genome Resources curated wild-type expression
Identifier: EMAPA:16206
Parent terms: part of dorsal aorta
Aspect: anatomical structure

Genes expressed here (8):
- Anxa2 (annexin A2): (TS13, RNA in situ) PMID:26182056
- Anxa3 (annexin A3): (TS13, RNA in situ) PMID:26182056
- Anxa6 (annexin A6): (TS13, RNA in situ) PMID:26182056
- Cd34 (CD34 antigen): (TS12, RNA in situ) PMID:9310481
- Foxc2 (forkhead box C2): (TS19, RNA in situ) PMID:9409679; (TS17, RNA in situ) PMID:9409679
- Hey2 (hairy/enhancer-of-split related with YRPW motif 2): (TS14, RNA in situ) PMID:10692439
- Mtus1 (mitochondrial tumor suppressor 1): (TS15, RNA in situ) PMID:24288149; (TS17, RNA in situ) PMID:24288149
- Runx1 (runt related transcription factor 1): (TS13, knock-in reporter) PMID:10226014
